Organism: Homo sapiens
Source: Harmonizome dataset GO Biological Process Annotations 2023
Set type: biological process
Association: gene-biological process associations from curated gene annotations
Measurement: association by literature curation

Genes (40):
- BTK (Bruton tyrosine kinase)
- SMARCC1 (SWI/SNF related BAF chromatin remodeling complex subunit C1)
- ACTL6B (actin like 6B)
- GATA3 (GATA binding protein 3)
- PRKDC (protein kinase, DNA-activated, catalytic subunit)
- XRCC6 (X-ray repair cross complementing 6)
- IL36B (interleukin 36 beta)
- AXL (AXL receptor tyrosine kinase)
- PPP2R3C (protein phosphatase 2 regulatory subunit B''gamma)
- SPI1 (Spi-1 proto-oncogene)
- ZBTB1 (zinc finger and BTB domain containing 1)
- XBP1 (X-box binding protein 1)
- ARID1A (AT-rich interaction domain 1A)
- PHF10 (PHD finger protein 10)
- PBRM1 (polybromo 1)
- SMARCD2 (SWI/SNF related BAF chromatin remodeling complex subunit D2)
- GAS6 (growth arrest specific 6)
- NCKAP1L (NCK associated protein 1 like)
- SMARCD1 (SWI/SNF related BAF chromatin remodeling complex subunit D1)
- RHOH (ras homolog family member H)
- INPP5D (inositol polyphosphate-5-phosphatase D)
- SMARCE1 (SWI/SNF related BAF chromatin remodeling complex subunit E1)
- SMARCD3 (SWI/SNF related BAF chromatin remodeling complex subunit D3)
- SMARCA2 (SWI/SNF related BAF chromatin remodeling complex subunit ATPase 2)
- BRD7 (bromodomain containing 7)
- SMARCC2 (SWI/SNF related BAF chromatin remodeling complex subunit C2)
- SYK (spleen associated tyrosine kinase)
- SMARCB1 (SWI/SNF related BAF chromatin remodeling complex subunit B1)
- SMARCA4 (SWI/SNF related BAF chromatin remodeling complex subunit ATPase 4)
- ACTB (actin beta)
- ZAP70 (zeta chain of T cell receptor associated protein kinase 70)
- CD27 (CD27 molecule)
- MDK (midkine)
- ZMIZ1 (zinc finger MIZ-type containing 1)
- ARID2 (AT-rich interaction domain 2)
- ARID1B (AT-rich interaction domain 1B)
- IL7 (interleukin 7)
- IL4 (interleukin 4)
- MMP14 (matrix metallopeptidase 14)
- ACTL6A (actin like 6A)

Gene set: positive regulation of lymphocyte differentiation
Any process that activates or increases the frequency, rate or extent of lymphocyte differentiation. (Gene Ontology, GO_0045621)
Link: http://amigo.geneontology.org/amigo/term/GO_0045621
